Organism: Homo sapiens
Source: DisGeNET, all sources
Class: Disease or Syndrome

Score 0.3 or more (1):
- CHM (CHM Rab escort protein)

Score 0.1 to 0.3 (7):
POU3F4 EPHA2 IMPG1 PRPH2 BEST1 IMPG2 UBE3B

Score below 0.1, mostly text-mined (33):
CHML, RPE, AGFG1, RAB27A, AAVS1, ACTB, PLXNA2, RAB6A, RPE65, POTEF, CD14, EGFR, ERG, F9, GDI1, CD99, MPZ, TAS2R38, PTCH1, RAB27B, UPF1, RET, RHO, RAB7A, CCDC6,
IL33R, RAB38, NOC2L, ZC3HAV1, OPN4, RAB7B, LINC01194, RN7SL263P

Disease: Choroideremia
UMLS: C0008525
